Set: GOBP_RIBONUCLEOPROTEIN_COMPLEX_LOCALIZATION
Species: Homo sapiens
Database: MSigDB 2026.2.Hs, GO biological process
Description: ribonucleoprotein complex localization
Exact source: GO:0071166

Members (11):
- AKAP8L (A-kinase anchoring protein 8 like)
- ALKBH5 (alkB homolog 5, RNA demethylase)
- HHEX (hematopoietically expressed homeobox)
- IWS1 (interacts with SUPT6H, CTD assembly factor 1)
- NEAT1 (nuclear paraspeckle assembly transcript 1)
- NSUN2 (NOP2/Sun RNA methyltransferase 2)
- PRPF31 (pre-mRNA processing factor 31)
- RBM10 (RNA binding motif protein 10)
- RIOK2 (RIO kinase 2)
- SETD2 (SET domain containing 2, histone lysine methyltransferase)
- WNK1 (WNK lysine deficient protein kinase 1)
